Organism: Arabidopsis thaliana
Source: Gene Ontology annotations
Aspect: biological process
Evidence codes: IEA electronic annotation

Genes annotated directly (1):
- FOLT1 (folate transporter 1): involved in, IEA

GO term: FAD transmembrane transport
The process in which flavin-adenine dinucleotide (FAD) is transported across a membrane. FAD forms the coenzyme of the prosthetic group of various flavoprotein oxidoreductase enzymes, in which it functions as an electron acceptor by being reversibly converted to its reduced form.
Identifier: GO:0035350
Synonyms: FAD membrane transport
Parent terms: is a FAD transport; is a nucleotide transmembrane transport
